# cap-dependent translational initiation

Organism: Xenopus tropicalis
Source: Gene Ontology annotations
Aspect: biological process
Evidence codes: IEA electronic annotation; ISS sequence or structural similarity

The process where the cap structure, composed of a 7- methylguanosine (m7G) group and associated cap-binding proteins, located at the 5' end of an mRNA molecule, which serves as a molecular tag that marks the spot where the 40S ribosomal subunit, is recruited and will then scan in a 5' to 3' direction until an AUG codon is encountered in an appropriate sequence context to initiate mRNA translation.

Genes annotated directly (1):
- eif3d (eukaryotic translation initiation factor 3 subunit D): acts upstream of or within, ISS; IEA

Identifier: GO:0002191
Parent terms: is a cytoplasmic translational initiation
